Organism: Mus musculus
Source: Gene Ontology annotations
Aspect: biological process
Evidence codes: IEA electronic annotation; IEP expression pattern; IMP mutant phenotype

Genes annotated directly (3):
- Greb1l (growth regulation by estrogen in breast cancer-like): acts upstream of or within, IMP PMID:29100091
- Hnf1b (HNF1 homeobox B): acts upstream of or within, IMP PMID:20040500
- Pax2 (paired box 2): involved in, IMP PMID:14695376; IEP PMID:1723950

Genes annotated directly: involved in, IEA (4):
Pkd2, Lhx1, Wnt11, Pkd1

Further genes annotated to more specific terms (6):
- Mir216b (microRNA 216b)
- Wnt9b (WNT family member 9B)
- Mir216a (microRNA 216a)
- Mir217 (microRNA 217)
- Gpc3 (glypican 3)
- Osr1 (odd-skipped related transcription factor 1)

GO term: mesonephric duct development
The process whose specific outcome is the progression of a mesonephric duct over time, from its initial formation to a mature structure. A mesonephric duct is a tube drains the mesonephros.
Identifier: GO:0072177
Synonyms: Wolffian duct development
Parent terms: is a mesonephric tubule development; is a nephric duct development
Child terms with annotated genes: mesonephric duct morphogenesis (7)
